microRNA set: retinol isomerase activity (GO:0050251)
Species: Mus musculus
Database: miEAA, GO Annotations indirect mature

microRNAs (2):
mmu-miR-26a-5p mmu-miR-425-5p
